Disease: Plasma Cell Granuloma
Species: Homo sapiens
Database: Rat Genome Database disease ontology annotations
Description: A slow-growing benign pseudotumor in which plasma cells greatly outnumber the inflammatory cells.
Identifier: DOID:9004794
Synonyms: Inflammatory Pseudotumor; Inflammatory Pseudotumors; Plasma Cell Granulomas
Parent terms: is a Granuloma
Evidence codes: EXP inferred from experiment

Genes annotated directly (2):
- ALK (ALK receptor tyrosine kinase): EXP from CTD PMID:20979472
- RANBP2 (RAN binding protein 2): EXP from CTD PMID:21030459
